Adult Learning Disorders
Homo sapiens, DisGeNET, curated associations

UMLS: C0751262
Class: Mental or Behavioral Dysfunction

Associated genes (29):
- ACHE (acetylcholinesterase (Yt blood group)): score 0.30; CTD; 1 papers
- APOD (apolipoprotein D): score 0.30; CTD; 1 papers
- APP (amyloid beta precursor protein): score 0.30; CTD; 8 papers
- BCL2 (BCL2 apoptosis regulator): score 0.30; CTD; 1 papers
- GRIA1 (glutamate ionotropic receptor AMPA type subunit 1): score 0.30; CTD; 1 papers
- HMOX1 (heme oxygenase 1): score 0.30; CTD; 1 papers
- HTR1A (5-hydroxytryptamine receptor 1A): score 0.30; CTD; 1 papers
- HTR7 (5-hydroxytryptamine receptor 7): score 0.30; CTD; 1 papers
- IL1B (interleukin 1 beta): score 0.30; CTD; 1 papers
- IL1RN (interleukin 1 receptor antagonist): score 0.30; CTD; 1 papers
- MAPT (microtubule associated protein tau): score 0.30; CTD; 2 papers
- MECP2 (methyl-CpG binding protein 2): score 0.30; CTD; 1 papers
- NF1 (neurofibromin 1): score 0.30; CTD; 1 papers
- PRKN (parkin RBR E3 ubiquitin protein ligase): score 0.30; CTD; 1 papers
- PDE1B (phosphodiesterase 1B): score 0.30; CTD; 1 papers
- PNOC (prepronociceptin): score 0.30; CTD; 1 papers
- POR (cytochrome p450 oxidoreductase): score 0.30; CTD; 1 papers
- PSEN1 (presenilin 1): score 0.30; CTD; 1 papers
- SYP (synaptophysin): score 0.30; CTD; 1 papers
- TH (tyrosine hydroxylase): score 0.30; CTD; 2 papers
- TLR4 (toll like receptor 4): score 0.30; CTD; 1 papers
- TRH (thyrotropin releasing hormone): score 0.30; CTD; 1 papers
- VEGFA (vascular endothelial growth factor A): score 0.30; CTD; 1 papers
- KL (klotho): score 0.30; CTD; 1 papers
- SIGMAR1 (sigma receptor chaperone 1): score 0.30; CTD; 1 papers
- MICU1 (mitochondrial calcium uptake 1): score 0.30; CTD; 1 papers
- SLC17A7 (solute carrier family 17 member 7): score 0.30; CTD; 1 papers
- SLC17A6 (solute carrier family 17 member 6): score 0.30; CTD; 1 papers
- CAMKMT (calmodulin-lysine N-methyltransferase): score 0.30; CTD; 1 papers
